microRNA set: regulation of leaf formation (GO:2000025)
Species: Arabidopsis thaliana
Database: miEAA, GO Annotations indirect mature

microRNAs (1):
ath-miR156f-5p
